Organism: Homo sapiens
Source: miEAA, miRWalk GO mature

microRNAs (21):
hsa-let-7b-5p, hsa-let-7e-5p, hsa-miR-1180-3p, hsa-miR-124-3p, hsa-miR-125a-5p, hsa-miR-1260b, hsa-miR-181a-5p, hsa-miR-186-5p, hsa-miR-192-5p, hsa-miR-193b-3p, hsa-miR-215-5p, hsa-miR-26b-5p, hsa-miR-28-5p, hsa-miR-30a-5p, hsa-miR-335-5p, hsa-miR-455-3p, hsa-miR-484, hsa-miR-708-3p, hsa-miR-877-5p, hsa-miR-92a-3p, hsa-miR-93-3p

microRNA set: GO0008242 omega peptidase activity
